Organism: Mus musculus
Source: miEAA, GO Annotations indirect mature

microRNAs (2):
mmu-miR-3112-5p, mmu-miR-376b-3p

microRNA set: chemokine (C-C motif) ligand 2 binding (GO:0035715)
